# negative regulation of JNK cascade

Organism: Bos taurus
Source: Gene Ontology annotations
Aspect: biological process
Evidence codes: IBA biological aspect of ancestor; IEA electronic annotation; ISS sequence or structural similarity

Any process that stops, prevents, or reduces the frequency, rate or extent of signal transduction mediated by the JNK cascade.

Genes annotated directly (4):
- DACT1 (dishevelled binding antagonist of beta catenin 1): involved in, IBA; IEA
- KLHL31 (kelch like family member 31): involved in, IBA; IEA
- DUSP10 (dual specificity phosphatase 10): involved in, IBA; IEA
- CYLD (CYLD lysine 63 deubiquitinase): involved in, ISS

Genes annotated directly: involved in, IEA (7):
- AIDA (axin interactor, dorsalization associated)
- F2RL1 (F2R like trypsin receptor 1)
- FKTN (fukutin)
- GPS2 (G protein pathway suppressor 2)
- HDAC3 (histone deacetylase 3)
- NCOR1 (nuclear receptor corepressor 1)
- TAOK3 (TAO kinase 3)

Further genes annotated to more specific terms (1):
- DNAJA1 (DnaJ heat shock protein family (Hsp40) member A1)

Identifier: GO:0046329
Synonyms: down regulation of JNK cascade; down-regulation of JNK cascade; downregulation of JNK cascade
Parent terms: is a negative regulation of MAPK cascade; is a regulation of JNK cascade
Regulates: negatively regulates JNK cascade
Child terms with annotated genes: negative regulation of JUN kinase activity (2)
